Staphylococcus aureus subsp. aureus JH1: curated Gene Ontology annotations
Source: UniProt-GOA
Evidence codes: ISS sequence or structural similarity

extracellular region (cellular component, GO:0005576)
- sbi (Immunoglobulin-binding protein Sbi): located in, ISS

plasma membrane (cellular component, GO:0005886)
- sbi: located in, ISS

ATP-dependent diacylglycerol kinase activity (molecular function, GO:0004143)
- dagK (Diacylglycerol kinase): enables, ISS

glycerol kinase activity (molecular function, GO:0004370)
- glpK (Glycerol kinase): enables, ISS

glycine-tRNA ligase activity (molecular function, GO:0004820)
- glyQS (Glycine--tRNA ligase): enables, ISS

proline:sodium symporter activity (molecular function, GO:0005298)
- putP (Sodium/proline symporter): enables, ISS

protein dimerization activity (molecular function, GO:0046983)
- glyQS: enables, ISS

protein histidine kinase activity (molecular function, GO:0004673)
- walK (Sensor protein kinase WalK): enables, ISS

glycerol metabolic process (biological process, GO:0006071)
- glpK: involved in, ISS
